nuclear type mitochondrial complex I deficiency 25
Caenorhabditis elegans, Alliance of Genome Resources disease annotations

A nuclear type mitochondrial complex I deficiency that has material basis in homozygous and compound heterozygous mutation in the NDUFB3 gene on chromosome 2q33.1.

Identifier: DOID:0112067
Synonyms: MC1DN25
Parent terms: is a autosomal recessive disease; is a nuclear type mitochondrial complex I deficiency
Evidence codes: IEA electronic annotation

Associated genes (1):
- ndub-3 (NADH dehydrogenase): implicated via orthology, IEA based on NDUFB3 (Hsa)
